deoxyuridine phosphorylase activity (GO:0047847)
Homo sapiens, miEAA, GO Annotations indirect mature

microRNAs (6):
- hsa-let-7a-5p
- hsa-miR-134-3p
- hsa-miR-26a-1-3p
- hsa-miR-26a-2-3p
- hsa-miR-4778-5p
- hsa-miR-7114-5p
